Organism: Mus musculus
Source: miEAA, TransmiR Transcription factors precursor

microRNAs (63):
mmu-mir-101b, mmu-mir-101c, mmu-mir-106b, mmu-mir-12197, mmu-mir-1291, mmu-mir-1306, mmu-mir-15b, mmu-mir-16-2, mmu-mir-17, mmu-mir-186, mmu-mir-1893, mmu-mir-18a, mmu-mir-1950, mmu-mir-1967, mmu-mir-1970b, mmu-mir-19a, mmu-mir-19b-1, mmu-mir-20a, mmu-mir-25, mmu-mir-301a, mmu-mir-3057, mmu-mir-3062, mmu-mir-3063, mmu-mir-3064, mmu-mir-3068,
mmu-mir-3084-2, mmu-mir-3094, mmu-mir-3098, mmu-mir-30c-1, mmu-mir-30e, mmu-mir-320, mmu-mir-339, mmu-mir-3535, mmu-mir-3618, mmu-mir-3971, mmu-mir-5134, mmu-mir-5622, mmu-mir-677, mmu-mir-6907, mmu-mir-6910, mmu-mir-6926, mmu-mir-6958, mmu-mir-6965, mmu-mir-6967-1, mmu-mir-6967-2, mmu-mir-6975, mmu-mir-7045, mmu-mir-7064, mmu-mir-7067, mmu-mir-7069,
mmu-mir-7079, mmu-mir-7081, mmu-mir-7082, mmu-mir-709, mmu-mir-7219, mmu-mir-7650, mmu-mir-7658, mmu-mir-7674, mmu-mir-7a-1, mmu-mir-8092, mmu-mir-8094, mmu-mir-92a-1, mmu-mir-93

microRNA set: Kat5
